Interferon Signaling
Homo sapiens, miEAA, miRPathDB Reactome mature

microRNAs (13):
- hsa-miR-8067
- hsa-miR-146a-5p
- hsa-miR-502-5p
- hsa-miR-6822-5p
- hsa-miR-1-3p
- hsa-miR-15b-5p
- hsa-miR-218-5p
- hsa-miR-376a-2-5p
- hsa-miR-369-3p
- hsa-miR-6508-5p
- hsa-miR-423-3p
- hsa-miR-6750-5p
- hsa-miR-221-3p
